Organism: Homo sapiens
Source: Enrichr library DSigDB
Set type: genes related to a drug: targets, kinase assay hits, perturbation signatures and literature links
Resource: http://tanlab.ucdenver.edu/DSigDB/DSigDBv1.0/

Genes (61):
PPIG VDR KDM4A DECR1 VASP ATP4A PPARG PTGS1 PAGR1 REG3A CBX1 ABCG2 ATP1B1 GYPE SLC7A1 EHMT2 CYP2D6 PLXNA3 GFER MPO HBB AHR CYP2C19 TRHR TNF
MAPT MCL1 TRAPPC9 KRT5 NFE2L2 CYP2B6 CHRM4 IL6 ACE ARSA BID ALB BAZ2B SLC52A2 AR KDM4E CDT1 HPGD CYGB ISYNA1 NR3C1 CYP2C8 HLP CYP1A2 MPI
ABCB1 PLK1 INS AURKB HSPA4 HSPB1 DDR2 BBS9 GPX1 CYP2C9 CYP3A4

Gene list: omeprazole BOSS
